orlistat BOSS
Homo sapiens, Enrichr library DSigDB

Set type: genes related to a drug: targets, kinase assay hits, perturbation signatures and literature links
Resource: http://tanlab.ucdenver.edu/DSigDB/DSigDBv1.0/

Genes (24):
BCL2, CASP3, CCK, CNR1, CSH1, DAGLA, DAGLB, FASN, GCG, GINS1, HBB, INS, LEP, LPL, PAFAH2, PHETA1, PLA2G7, PNLIP, PNPLA3, SLC7A1, TDP1, TNNC1, TNNI3, TNNT2
